GO term: negative regulation of circadian sleep/wake cycle, sleep
Species: Mus musculus
Database: Gene Ontology annotations
Description: Any process that stops, prevents or reduces the duration or quality of sleep, a readily reversible state of reduced awareness and metabolic activity that occurs periodically in many animals.
Identifier: GO:0042321
Synonyms: down regulation of circadian sleep/wake cycle, sleep; down-regulation of circadian sleep/wake cycle, sleep; downregulation of circadian sleep/wake cycle, sleep; negative regulation of sleep
Parent terms: is a negative regulation of circadian rhythm; is a regulation of circadian sleep/wake cycle, sleep; is a negative regulation of behavior
Regulates: negatively regulates circadian sleep/wake cycle, sleep
Child terms with annotated genes: negative regulation of circadian sleep/wake cycle, REM sleep (2); negative regulation of circadian sleep/wake cycle, non-REM sleep (3)
Aspect: biological process
Evidence codes: IEA electronic annotation; ISO sequence orthology

Genes annotated directly (3):
- Adora1 (adenosine A1 receptor): involved in, ISO; IEA
- Drd1 (dopamine receptor D1): involved in, ISO
- Drd2 (dopamine receptor D2): involved in, ISO; IEA

Further genes annotated to more specific terms (4):
- Ada (adenosine deaminase)
- Ghrl (ghrelin)
- Ptger1 (prostaglandin E receptor 1 (subtype EP1))
- Ptger4 (prostaglandin E receptor 4 (subtype EP4))
